# Duane-radial ray syndrome

Organism: Homo sapiens
Source: Alliance of Genome Resources disease annotations
Evidence codes: IAGP association of genotype and phenotype; IEA electronic annotation

A syndrome characterized by upper limb anomalies, ocular anomalies, and, in some cases, renal anomalies and that has material basis in heterozygous mutation in the SALL4 gene on chromosome 20q13.

Associated genes (1):
- SALL4 (spalt like transcription factor 4): implicated, IAGP | implicated via orthology, IEA based on Sall4 (Mmu)

Identifier: DOID:0060747
Synonyms: acro-renal-ocular syndrome; acrorenocular syndrome; DRRS; DR syndrome; Duane anomaly with radial abnormalities and deafness; Duane anomaly with radial ray abnormalities and deafness
Parent terms: is a autosomal dominant disease; is a syndrome; is a Eye Abnormalities
